Organism: Homo sapiens
Source: Harmonizome
curated annotations of genes with molecular functions

## L-amino-acid N-acetyltransferase activity
Genes: ASPNAT, ATAT1, EP300, KAT2B, NAGS, NAT8

## holo-[acyl-carrier-protein] synthase activity
Catalysis of the reaction: CoA + substrate-serine = adenosine 3',5'-bisphosphate + substrate-serine-4'-phosphopantetheine. The transfer of the 4'-phosphopantetheine (Ppant) co-factor from coenzyme A to the hydroxyl side chain of the serine residue of acyl- or peptidyl-carrier protein (ACP or PCP) to convert them from the apo to the holo form. (Gene Ontology, GO_0008897)
Genes: AASDHPPT

## tryptophan-tRNA ligase activity
Catalysis of the reaction: ATP + L-tryptophan + tRNA(Trp) = AMP + diphosphate + L-tryptophanyl-tRNA(Trp). (Gene Ontology, GO_0004830)
Genes: WARS1, WARS2

## orexin receptor binding
Genes: HCRT

## histidine-tRNA ligase activity
Catalysis of the reaction: ATP + L-histidine + tRNA(His) = AMP + diphosphate + L-histidyl-tRNA(His). (Gene Ontology, GO_0004821)
Genes: DTD1, HARS1

## NAD+-protein-cysteine ADP-ribosyltransferase activity
Genes: PARP6, TIPARP

## neuromedin U receptor binding
Interacting selectively and non-covalently with one or more specific sites on a neuromedin U receptor. (Gene Ontology, GO_0042922)
Genes: NMU

## 1-phosphatidylinositol 4-kinase activity
Catalysis of the reaction: 1-phosphatidyl-1D-myo-inositol + ATP = 1-phosphatidyl-1D-myo-inositol 4-phosphate + ADP + 2 H(+). (Gene Ontology, GO_0004430)
Genes: PI4K2A, PI4K2B, PI4KA, PI4KB

## oxidosqualene cyclase activity
Catalysis of the cyclization of (S)-2,3-epoxysqualene to form a triterpene. (Gene Ontology, GO_0031559)
Genes: LMBR1

## arsenite methyltransferase activity
Catalysis of the reaction: S-adenosyl-L-methionine + arsenite = S-adenosyl-L-homocysteine + methylarsonate. (Gene Ontology, GO_0030791)
Genes: AS3MT, HEMK2

## methylenetetrahydrofolate reductase (NAD(P)H) activity
Catalysis of the reaction: 5-methyltetrahydrofolate + NAD(P)+ = 5,10-methylenetetrahydrofolate + NAD(P)H + H+. (Gene Ontology, GO_0004489)
Genes: MTHFR

## interleukin-21 receptor activity
Combining with interleukin-21 and transmitting the signal from one side of the membrane to the other to initiate a change in cell activity. (Gene Ontology, GO_0001532)
Genes: IL21R

## hexokinase activity
Catalysis of the reaction: ATP + D-hexose = ADP + D-hexose 6-phosphate. (Gene Ontology, GO_0004396)
Genes: HKDC1, HOOK2, HOOK3, MAP4K2, TAC4

## sarcosine oxidase activity
Catalysis of the reaction: H(2)O + O(2) + sarcosine = formaldehyde + glycine + H(2)O(2). (Gene Ontology, GO_0008115)
Genes: PIPOX

## cholesterol 24-hydroxylase activity
Catalysis of the reaction: cholesterol + H(+) + NADPH + O(2) = (24S)-24-hydroxycholesterol + H(2)O + NADP(+). (Gene Ontology, GO_0033781)
Genes: CYP46A1

## lysophosphatidylethanolamine acyltransferase activity
Genes: LPGAT1

## V1A vasopressin receptor binding
Interacting selectively and non-covalently with a V1A vasopressin receptor. (Gene Ontology, GO_0031894)
Genes: NLRP3, OXT

## follicle-stimulating hormone receptor activity
Combining with follicle-stimulating hormone to initiate a change in cell activity. (Gene Ontology, GO_0004963)
Genes: FSHR

## oleic acid binding
Interacting selectively and non-covalently with oleic acid, the 18-carbon monounsaturated fatty acid (9Z)-octadec-9-enoic acid. (Gene Ontology, GO_0070538)
Genes: FABP3, SYCP2

## inositol diphosphate tetrakisphosphate diphosphatase activity
Catalysis of the reaction: inositol diphosphate tetrakisphosphate + H2O = inositol 1,3,4,5,6-pentakisphosphate + phosphate. (Gene Ontology, GO_0052840)
Genes: NUDT3

## phosphate:proton symporter activity
Genes: SLC25A3

## neurotrophin receptor binding
Interacting selectively and non-covalently with a neurotrophin receptor. (Gene Ontology, GO_0005165)
Genes: BDNF, NGF, NTF3, NTF4

## putrescine binding
Genes: NPR2

## triglyceride transfer activity
Genes: MTTP

## interleukin-22 receptor activity
Combining with interleukin-22 and transmitting the signal from one side of the membrane to the other to initiate a change in cell activity. (Gene Ontology, GO_0042018)
Genes: IL22RA1, IL22RA2

## low-affinity D-glucose:sodium symporter activity
Genes: SLC5A2, SLC5A9

## amylo-alpha-1,6-glucosidase activity
Catalysis of the hydrolysis of (1->6)-alpha-D-glucosidic branch linkages in glycogen phosphorylase limit dextrin. Limit dextrin is the highly branched core that remains after exhaustive treatment of glycogen with glycogen phosphorylase. It is formed because these enzymes cannot hydrolyze the (1->6) glycosidic linkages present. (Gene Ontology, GO_0004135)
Genes: AGL

## estrogen 2-hydroxylase activity
Genes: CYP1A1, CYP1A2, CYP2B6, CYP3A4, CYP3A7-CYP3A51P

## amine N-methyltransferase activity
Catalysis of the reaction: S-adenosyl-L-methionine + an amine = S-adenosyl-L-homocysteine + a methylated amine. (Gene Ontology, GO_0030748)
Genes: INMT

## ganglioside GM3 binding
Genes: SFTPA2


Collection: GO Molecular Function Annotations 2025
